Cancerophobia
Homo sapiens, Harmonizome dataset DISEASES Text-mining Gene-Disease Association Evidence Scores 2025

Set type: disease
Association: gene-disease associations from automated text-mining of biomedical literature
Measurement: association by text-mining

Genes (10):
- BRCA1 (BRCA1 DNA repair associated)
- BRCA2 (BRCA2 DNA repair associated)
- NXT2 (nuclear transport factor 2 like export factor 2)
- TRPV1 (transient receptor potential cation channel subfamily V member 1)
- NCAPD3 (non-SMC condensin II complex subunit D3)
- ISM1 (isthmin 1)
- NGF (nerve growth factor)
- TAC1 (tachykinin precursor 1)
- TAS2R38 (taste 2 receptor member 38)
- AMH (anti-Mullerian hormone)
